MARVELD3 (Homo sapiens): relations recorded in curated interaction databases

MARVELD3 interacts with TOP3B (BioGRID) [PMID 35748872].